Organism: Homo sapiens
Source: Harmonizome dataset InterPro Predicted Protein Domain Annotations
Set type: protein domain
Association: protein-protein domain associations by sequence similarity to domain signatures
Measurement: association by computational motif search

Genes (11):
CHMP4C, CHMP5, CHMP2A, CHMP1A, CHMP1B, CHMP4B, CHMP4A, CHMP7, CHMP2B, CHMP6, RNF103-CHMP3

Gene list: Snf7 family
Link: https://www.ebi.ac.uk/interpro/entry/IPR005024
